# Castration-Sensitive Prostate Carcinoma

Organism: Homo sapiens
Source: Harmonizome dataset DisGeNET Gene-Disease Associations
Set type: disease
Association: gene-disease associations curated from genetic association studies
Measurement: genetic association by data aggregation from genome-wide association and other genetic association studies

Genes (9):
PSAT1, HSD3B1, PLAG1, NPEPPS, ACAN, HLA-A, KLK3, PROS1, SOX9

Link: https://www.disgenet.org/browser/0/1/0/C4727179
